GO term: deoxyribodipyrimidine photo-lyase activity
Species: Danio rerio
Database: Gene Ontology annotations
Description: Catalysis of the reaction: cyclobutadipyrimidine (in DNA) = 2 pyrimidine residues (in DNA). This reaction represents the reactivation of irradiated DNA by light.
Identifier: GO:0003904
Synonyms: CPD photolyase activity; deoxyribodipyrimidine photolyase activity
Parent terms: is a DNA photolyase activity
Aspect: molecular function
Evidence codes: IBA biological aspect of ancestor; IDA direct assay; IEA electronic annotation

Genes annotated directly (3):
- cpdp (CPD photolyase): enables, IEA; IBA
- cry-dash (cryptochrome DASH): enables, IDA PMID:15147276; IBA
- si:ch1073-390k14.1 (si:ch1073-390k14.1): enables, IBA
